Organism: Bos taurus
Source: Gene Ontology annotations
Aspect: molecular function
Evidence codes: IEA electronic annotation; ISS sequence or structural similarity

Genes annotated directly (2):
- AK1: enables, ISS; IEA
- AK4: enables, IEA; ISS

GO term: dAMP kinase activity
Catalysis of the reaction: dAMP + ATP = dADP + ADP.
Identifier: GO:0047506
Synonyms: (deoxy)adenylate kinase activity
Parent terms: is a deoxynucleoside phosphate kinase activity, ATP as phosphate donor
